Organism: Candidozyma auris
Source: Gene Ontology annotations
Aspect: biological process
Evidence codes: IEA electronic annotation

Genes annotated directly (1):
- B9J08_003865: acts upstream of or within, IEA

GO term: protein demethylation
The removal of a methyl group, from a protein amino acid. A methyl group is derived from methane by the removal of a hydrogen atom.
Identifier: GO:0006482
Synonyms: protein amino acid demethylation
Parent terms: is a protein dealkylation; is a demethylation
